microRNA set: chromatin
Species: Homo sapiens
Database: miEAA, miRPathDB GO Cellular component mature

microRNAs (218):
hsa-let-7a-3p, hsa-let-7b-3p, hsa-let-7c-5p, hsa-let-7f-1-3p, hsa-let-7f-2-3p, hsa-let-7g-3p, hsa-miR-101-3p, hsa-miR-10a-3p, hsa-miR-1179, hsa-miR-1181, hsa-miR-1185-1-3p, hsa-miR-1185-2-3p, hsa-miR-1246, hsa-miR-1257, hsa-miR-126-5p, hsa-miR-1276, hsa-miR-1277-5p, hsa-miR-130a-3p, hsa-miR-130b-3p, hsa-miR-135a-5p, hsa-miR-138-5p, hsa-miR-141-3p, hsa-miR-144-3p, hsa-miR-145-5p, hsa-miR-146a-3p,
hsa-miR-153-5p, hsa-miR-155-5p, hsa-miR-17-5p, hsa-miR-181a-5p, hsa-miR-181b-5p, hsa-miR-181c-5p, hsa-miR-181d-5p, hsa-miR-182-5p, hsa-miR-1825, hsa-miR-183-3p, hsa-miR-185-5p, hsa-miR-186-5p, hsa-miR-18a-5p, hsa-miR-190a-3p, hsa-miR-196b-5p, hsa-miR-199a-5p, hsa-miR-199b-5p, hsa-miR-19a-3p, hsa-miR-19b-1-5p, hsa-miR-19b-2-5p, hsa-miR-19b-3p, hsa-miR-200a-3p, hsa-miR-200a-5p, hsa-miR-200b-3p, hsa-miR-200b-5p,
hsa-miR-200c-3p, hsa-miR-202-3p, hsa-miR-203a-3p, hsa-miR-204-5p, hsa-miR-2052, hsa-miR-206, hsa-miR-20a-5p, hsa-miR-211-5p, hsa-miR-2110, hsa-miR-218-2-3p, hsa-miR-218-5p, hsa-miR-22-3p, hsa-miR-221-3p, hsa-miR-223-3p, hsa-miR-2277-5p, hsa-miR-23a-3p, hsa-miR-25-3p, hsa-miR-2681-5p, hsa-miR-27a-3p, hsa-miR-27b-3p, hsa-miR-296-3p, hsa-miR-29a-3p, hsa-miR-29b-2-5p, hsa-miR-29b-3p, hsa-miR-29c-3p,
hsa-miR-300, hsa-miR-301a-5p, hsa-miR-301b-5p, hsa-miR-30b-5p, hsa-miR-30c-5p, hsa-miR-30d-5p, hsa-miR-31-5p, hsa-miR-3117-3p, hsa-miR-3162-3p, hsa-miR-3179, hsa-miR-329-5p, hsa-miR-335-3p, hsa-miR-33b-3p, hsa-miR-34a-5p, hsa-miR-34c-5p, hsa-miR-3613-3p, hsa-miR-363-3p, hsa-miR-367-3p, hsa-miR-3692-3p, hsa-miR-376a-3p, hsa-miR-376b-3p, hsa-miR-378a-3p, hsa-miR-381-3p, hsa-miR-3921, hsa-miR-3924,
hsa-miR-3925-3p, hsa-miR-3978, hsa-miR-410-3p, hsa-miR-4262, hsa-miR-4271, hsa-miR-4302, hsa-miR-4325, hsa-miR-4327, hsa-miR-4452, hsa-miR-4467, hsa-miR-4487, hsa-miR-449a, hsa-miR-4504, hsa-miR-4653-5p, hsa-miR-4666a-3p, hsa-miR-4666b, hsa-miR-4668-5p, hsa-miR-4712-5p, hsa-miR-4713-5p, hsa-miR-4725-3p, hsa-miR-4766-5p, hsa-miR-4768-5p, hsa-miR-4778-5p, hsa-miR-4795-3p, hsa-miR-4802-5p,
hsa-miR-483-5p, hsa-miR-490-3p, hsa-miR-5011-5p, hsa-miR-505-5p, hsa-miR-510-5p, hsa-miR-513a-5p, hsa-miR-515-5p, hsa-miR-519a-3p, hsa-miR-519c-3p, hsa-miR-519e-5p, hsa-miR-520d-5p, hsa-miR-524-5p, hsa-miR-541-3p, hsa-miR-548aa, hsa-miR-548ac, hsa-miR-548ae-3p, hsa-miR-548ah-3p, hsa-miR-548aj-3p, hsa-miR-548am-3p, hsa-miR-548ap-3p, hsa-miR-548aq-3p, hsa-miR-548as-3p, hsa-miR-548at-3p, hsa-miR-548at-5p, hsa-miR-548ay-3p,
hsa-miR-548bb-3p, hsa-miR-548c-3p, hsa-miR-548h-3p, hsa-miR-548l, hsa-miR-548n, hsa-miR-548t-3p, hsa-miR-548x-3p, hsa-miR-548z, hsa-miR-555, hsa-miR-5571-5p, hsa-miR-5681a, hsa-miR-5681b, hsa-miR-5692a, hsa-miR-5700, hsa-miR-5701, hsa-miR-574-5p, hsa-miR-582-5p, hsa-miR-584-5p, hsa-miR-605-3p, hsa-miR-605-5p, hsa-miR-6083, hsa-miR-618, hsa-miR-619-3p, hsa-miR-624-3p, hsa-miR-629-3p,
hsa-miR-629-5p, hsa-miR-6512-5p, hsa-miR-654-5p, hsa-miR-656-3p, hsa-miR-675-3p, hsa-miR-6756-5p, hsa-miR-6766-5p, hsa-miR-6777-5p, hsa-miR-6780b-5p, hsa-miR-6781-5p, hsa-miR-6786-3p, hsa-miR-6792-5p, hsa-miR-6809-3p, hsa-miR-6810-5p, hsa-miR-6814-3p, hsa-miR-6816-5p, hsa-miR-6820-5p, hsa-miR-6822-3p, hsa-miR-6826-5p, hsa-miR-6830-5p, hsa-miR-6832-3p, hsa-miR-6833-3p, hsa-miR-6839-3p, hsa-miR-6845-3p, hsa-miR-6867-5p,
hsa-miR-6872-5p, hsa-miR-6873-3p, hsa-miR-6878-5p, hsa-miR-6889-5p, hsa-miR-758-5p, hsa-miR-760, hsa-miR-766-3p, hsa-miR-770-5p, hsa-miR-7844-5p, hsa-miR-7851-3p, hsa-miR-8057, hsa-miR-8076, hsa-miR-9-5p, hsa-miR-92a-1-5p, hsa-miR-92a-2-5p, hsa-miR-93-5p, hsa-miR-98-3p, hsa-miR-98-5p
